Curated gene-disease associations, DisGeNET
Organism: Homo sapiens

Mitral Valve Prolapse Syndrome: LTBP3, LMCD1, SLC6A2
Mixed Tumor, Mullerian: PROM1
Mixed anxiety and depressive disorder: FMR1, PLXNA2
Mixed phenotype acute leukemia: KMT2A, FLT3
Mixed sclerosing bone dystrophy: LEMD3
Miyoshi Muscular Dystrophy 1: DYSF
Miyoshi Muscular Dystrophy 3: ANO5
Miyoshi myopathy: DYSF
Mobius II syndrome: REV3L, PLXND1
Mobius Syndrome: PLXND1, REV3L
Moderate drinker: ST6GAL1
Mohr Syndrome: NEK1, C2CD3
Molybdenum Cofactor Deficiency, Complementation Group A: MOCS1, MOCS2
Molybdenum Cofactor Deficiency, Complementation Group B: MOCS2
Molybdenum Cofactor Deficiency, Complementation Group C: GPHN
Mondini defect: SLC26A4
Monoparesis: BCHE, PLAT
Monoplegia: CGA
Monoplegic Cerebral Palsy: POMC
Monoplegic Infantile Cerebral Palsy: POMC
Monosomy 5p: CTNND2, SEMA5A
Mood instability: FMR1, DGKH
Mood swings: DDC, MAP6
Morning glory syndrome: PAX6
Morphea: CSF3, LMNA, TNF
Morphological abnormality of the central nervous system: APC2, DLL1
Motor Disorders: ZEB2
Motor Tic Disorders: DRD4, SLC6A3
Motor delay: PAX7, MED13, MED12L
Mouth Abnormalities: PCSK5
Mowat-Wilson syndrome: ZEB2
Moyamoya disease 1: RNF213, ACTA2
Mthfr Deficiency, Thermolabile Type: MTHFR
Mucinous Adenocarcinoma: HOXD9
Mucinous carcinoma of breast: MAST2
Mucocutaneous leishmaniasis: IFNG
Mucoepidermoid Carcinoma: BAP1
Mucolipidoses: NEU1, MCOLN1
Mucolipidosis 2: GNPTAB
Mucolipidosis III Alpha Beta, Atypical: GNPTAB
